Organism: Gallus gallus
Source: miRDB v6.0
Method: targets predicted by MirTarget, scored from 50 to 100; a score above 80 is most likely real

Predicted targets, score 80 to 90 (58):
BMP7 KCTD21 LONRF3 PPTC7 GABPB1 KRAS PRKD1 SEH1L SSBP2 SCUBE1 TIMP4 ZHX3 GPR65 HGF TPK1 TXNDC12 SNCA TMEM168 GAN KIAA1549L CSRP3 CHKA SLC12A2 PHF14 SLC35B4
KCNA2 GEMIN2 TFDP1 FGD4 MC3R DCAF10 GABRA3 KCNG3 DYNC2LI1 GULP1 ZC2HC1C FBXL3 SYN2 FSHB NWD2 CFAP90 BSG KCNMB1 LACTBL1 TMX4 ADGRD1 LOC417013 GALNT2 PFKFB2 COL4A3
CEP128 FAN1 KCNQ3 NFATC3 MAGI3 FOXP1 PTP4A3 COX4I1

Predicted targets, score 90 to 100 (29):
SLC9A3 ITPK1 INTS6 TM2D1 KLHL1 DYNLRB1 PTBP1 LOC100858777 SCP2 XKR6 TBX18 DESI2 FAM114A1 GUSB SLC24A4 MRPL48 ATL2 OLA1 ITGB8 CCL19 LRRC28 RRAS AFF1 RPS24 BCL7A
CCDC6 HSBP1L1 APBA2 TMEM117

Transcript models since retired from RefSeq, score 80 or more (60):
- XM_015276384
- XM_015287958
- XM_015282498
- XM_015285680
- XM_015287728
- XM_015292915
- XM_015286389
- XM_015294493
- XM_004945565
- XM_015288213
- XM_015291632
- XM_015285681
- XM_015292274
- XM_015276311
- XM_015292917
- XM_015285679
- XM_015295646
- XM_015295640
- XM_015294172
- XM_015293116
- XM_015285868
- XM_015293332
- XM_015280086
- XM_015292907
- XM_015292912
- XM_015292914
- XM_015287959
- XM_015292918
- XM_015292916
- XM_015294488
- XM_015293909
- XM_015292910
- XM_015289446
- XM_420549
- XM_015286525
- XM_015285654
- XM_015295641
- XM_015295647
- XM_015295788
- XM_015282141
- XM_015292908
- XM_015293121
- XM_015276313
- XM_015292909
- XM_004941098
- XM_015293118
- XM_015295642
- XM_015285653
- XM_004934974
- XM_015292919
- XM_015295643
- XM_015292913
- XM_015294492
- XM_015276314
- XM_015294613
- XM_015276382
- XM_015292911
- XM_015295645
- XM_015276312
- XM_015280972

microRNA: gga-miR-7468-3p
